Organism: Homo sapiens
Source: Harmonizome dataset COMPARTMENTS Curated Protein Localization Evidence Scores
Set type: cellular component
Association: protein-cellular component associations by integrating evidence from manual literature curation
Measurement: association by literature curation

Genes (13):
- ACTN2 (actinin alpha 2)
- ACTN1 (actinin alpha 1)
- ACTN4 (actinin alpha 4)
- RAB25 (RAB25, member RAS oncogene family)
- MYOZ1 (myozenin 1)
- CAPN2 (calpain 2)
- F2RL1 (F2R like trypsin receptor 1)
- ARRB1 (arrestin beta 1)
- MAPK1 (mitogen-activated protein kinase 1)
- MAPK3 (mitogen-activated protein kinase 3)
- RAF1 (Raf-1 proto-oncogene, serine/threonine kinase)
- CNP (2',3'-cyclic nucleotide 3' phosphodiesterase)
- KLHL41 (kelch like family member 41)

Set: pseudopodium
A temporary cytoplasmic extrusion by means of which an ameba or other ameboid organism or cell moves about or engulfs food. (BRENDA Tissue and Enzyme Source Ontology, BTO_0002610)
